Organism: Homo sapiens
Source: Harmonizome dataset GO Molecular Function Annotations
Set type: molecular function
Association: gene-molecular function associations from curated gene annotations
Measurement: association by literature curation

Genes (48):
NR1H2, NR1D2, NR4A3, RARG, PTGER3, BRD8, ESRRG, PPARD, GLMP, NR6A1, RXRA, ESRRB, NR1H3, THRB, NR5A1, RORA, PPARA, NR2F6, HNF4A, VDR, NR0B1, NR1H4, NR1D1, AHR, ESRRA,
PPARG, NR1I2, NR1I3, GPER1, RXRG, RARB, NR4A1, PGR, AR, NR2E3, NR2F2, ESR2, RORC, NKX3-1, ESR1, RXRB, HNF4G, NR4A2, RARA, NR5A2, THRA, STAT3, NR2F1

Set: direct ligand regulated sequence-specific dna binding transcription factor activity
A DNA binding transcription factor activity that is directly regulated by binding of a ligand to the protein with this activity. Examples include the lac and trp repressors in E.coli and many steroid hormone receptors. (Gene Ontology, GO_0098531)
Link: http://amigo.geneontology.org/amigo/term/GO:0098531
